# Circadian Clock

Organism: Homo sapiens
Source: Harmonizome dataset Reactome Pathways 2024
Set type: pathway
Association: protein-pathway associations from curated pathways
Measurement: association by literature curation

Genes (69):
CHD9, BMAL2, PER1, CLOCK, NCOA6, UBC, BHLHE41, SREBF1, RORA, HELZ2, PPARA, CREM, NFIL3, CUL1, BMAL1, CSNK1E, CSNK1D, BHLHE40, CREBBP, MEF2D, CPT1A, CRTC1, TBL1XR1, SKP1, CRY1,
CRY2, HDAC3, CRTC2, AVP, CRTC3, PPP1CA, KLF15, EP300, PPARGC1A, RXRA, ATF2, TGS1, NCOA2, CARM1, TBL1X, SIRT1, UBA52, RPS27A, MEF2C, RBM4, F7, HIF1A, SMARCD3, NOCT, CREB1,
UBB, RAI1, SERPINE1, MED1, PPP1CB, NCOR1, PER2, ELOVL3, NPAS2, NRIP1, NCOA1, SIK1, DBP, NR1D1, PPP1CC, NAMPT, FBXL3, BTRC, NR3C1

Link: https://reactome.org/PathwayBrowser/#/R-HSA-400253
